# rheumatic fever

Organism: Homo sapiens
Source: Rat Genome Database disease ontology annotations
Evidence codes: IAGP association of genotype and phenotype; IEP expression pattern

A connective tissue disease that develops from an antecedent Group A Streptococcal pharyngeal infection and has symptom carditis, has symptom polyarthritis, has symptom chorea, has symptom erythema marginatum, has symptom subcutaneous nodules, has symptom arthralgia, has symptom prolonged PR interval, and/or has symptom fever.

Genes annotated directly (5):
- GC (GC vitamin D binding protein): IAGP PMID:2737695
- HLA-DQA1 (major histocompatibility complex, class II, DQ alpha 1): IAGP PMID:17559688 | susceptibility, IAGP PMID:15789899
- HLA-DQB1 (major histocompatibility complex, class II, DQ beta 1): IAGP PMID:17559688
- HLA-DRB1 (major histocompatibility complex, class II, DR beta 1): IAGP PMID:17559688
- ICAM1 (intercellular adhesion molecule 1): IEP PMID:14567831

Further genes annotated to more specific terms (21):
BAX, FCN3, LEF1, COL1A1, IGF1, SNAI1, INHBA, MIR155, VCAM1, TWIST1, ZEB1, CD36, ACTA2, MMP9, COL3A1, GSN, GAPDH, CD209, SOCS1, SELE, ZEB2

Identifier: DOID:1586
Synonyms: Acute Articular Rheumatism; Acute Articular Rheumatisms; Acute Rheumatic Arthritides; Acute Rheumatic Arthritis; Acute Rheumatic Fever; Acute Rheumatic Fevers
Parent terms: is a rheumatic disease; is a arthritis; is a Streptococcal Infections
Child terms with annotated genes: rheumatic heart disease (25)
